Factor: ceh-22 (Homeobox domain-containing protein;Homeobox protein ceh-22)
Species: Caenorhabditis elegans
Database: GTRD 18.06
Method: at least one ChIP-seq meta-cluster of the factor in the promoter, -1000 to +100 bp from the transcription start site

Bound genes (64):
- 21ur-14207 (ncRNA)
- 21ur-14944 (ncRNA)
- atx-2 (Ataxin-2 homolog;Sm domain-containing protein)
- B0495.9 (uncharacterized protein)
- C06G1.t1 (tRNA-His)
- C14B9.11 (ncRNA)
- C14F11.14 (ncRNA)
- C46F11.4 (RNA helicase)
- C51F7.3 (ncRNA)
- C51F7.4 (ncRNA)
- C53C7.t1 (tRNA-Ser)
- C53C7.t2 (tRNA-Ser)
- cox-5A (Cytochrome c oxidase subunit 5A, mitochondrial)
- dnj-29 (J domain-containing protein)
- ecps-1 (Proteasome component Ecm29 N-terminal domain-containing protein)
- egg-5 (Inactive protein-tyrosine phosphatase egg-5)
- F11A6.14 (ncRNA)
- F11A6.7 (ncRNA)
- F13G11.145 (ncRNA)
- F20A1.12 (ncRNA)
- F20A1.13 (ncRNA)
- F26F4.14 (ncRNA)
- F49C12.9 (UBA domain-containing protein)
- F55A11.10 (ncRNA)
- F55A11.11 (Phosphoglycerate mutase family protein)
- F55A11.13 (ncRNA)
- fld-1 (TLC domain-containing protein fld-1)
- idhg-1 (Isocitrate dehydrogenase)
- ins-39 (INSulin related)
- jtr-1 (Protein JTB)
- K01G5.10 (Haloacid dehalogenase-like hydrolase domain-containing protein 3)
- linc-82 (ncRNA)
- mlcd-1 (Malonyl-CoA decarboxylase, mitochondrial)
- mrps-28 (Mitochondrial Ribosomal Protein, Small)
- ndua-2 (NADH dehydrogenase)
- nhl-2 (B box-type domain-containing protein)
- nspc-17 (Nematode Specific Peptide family, group C)
- otub-2 (ubiquitinyl hydrolase 1)
- plrg-1 (Pleiotropic regulator 1)
- R12E2.18 (ncRNA)
- rpl-3 (Large ribosomal subunit protein uL3)
- rpl-35 (Large ribosomal subunit protein uL29)
- rpn-7 (26S proteasome non-ATPase regulatory subunit 6)
- rpr-1 (ncRNA)
- serp-1.1 (Stress-associated endoplasmic reticulum protein 2)
- sls-2.4 (ncRNA)
- spc-1 (Spectrin alpha chain)
- sre-1 (Serpentine receptor class epsilon-1)
- sre-23 (Serpentine Receptor, class E (Epsilon))
- T02E1.9 (ncRNA)
- T03F7.14 (ncRNA)
- T03F7.8 (ncRNA)
- T06C12.16 (ncRNA)
- T13C5.6 (Phosphatidic acid phosphatase type 2/haloperoxidase domain-containing protein)
- tag-340 (START domain-containing protein)
- tasp-1 (TASPase homolog)
- Y39E4B.6 (IK cytokine;Smad nuclear-interacting protein 1)
- Y40H4A.3 (ncRNA)
- Y43F8C.22 (ncRNA)
- Y77E11A.7 (Dynein heavy chain;Dynein heavy chain 1, axonemal;PHD finger protein 10;SET domain-containing protein)
- ZK265.10 (ncRNA)
- ZK643.9 (ncRNA)
- ZK994.7 (ncRNA)
- ZK994.t2 (tRNA-Lys)
